adar1
Homo sapiens, Harmonizome dataset GeneRIF Biological Term Annotations

Set type: biological term
Association: gene-biological term associations from literature-supported statements describing functions of genes
Measurement: association by literature curation

Genes (19):
- EIF2S1 (eukaryotic translation initiation factor 2 subunit alpha)
- ARHGAP26 (Rho GTPase activating protein 26)
- MIR573 (microRNA 573)
- MIR30B (microRNA 30b)
- UPF1 (UPF1 RNA helicase and ATPase)
- EIF2AK2 (eukaryotic translation initiation factor 2 alpha kinase 2)
- IFNB1 (interferon beta 1)
- ADARB1 (adenosine deaminase RNA specific B1)
- MIR20A (microRNA 20a)
- IRF3 (interferon regulatory factor 3)
- ADAR (adenosine deaminase RNA specific)
- TNPO1 (transportin 1)
- XPO5 (exportin 5)
- NEIL1 (nei like DNA glycosylase 1)
- MIR17 (microRNA 17)
- GLI1 (GLI family zinc finger 1)
- ILF3 (interleukin enhancer binding factor 3)
- MYC (MYC proto-oncogene, bHLH transcription factor)
- MIR432 (microRNA 432)
